# Cancer stem cell, Kidney, Renal Clear Cell Carcinoma

Organism: Homo sapiens
Source: CellMarker 2.0
Tissue: Kidney
Condition: Renal Clear Cell Carcinoma

Marker genes (7):
- ALDH1A1 (aldehyde dehydrogenase 1 family member A1): experiment (PMID 32066735)
- CD24 (CD24 molecule): experiment (PMID 32066735)
- CD44 (CD44 molecule (IN blood group)): experiment (PMID 32066735)
- EPCAM (epithelial cell adhesion molecule): experiment (PMID 32066735)
- ITGB1 (integrin subunit beta 1): reported as CD29; experiment (PMID 32066735)
- MET (MET proto-oncogene, receptor tyrosine kinase): experiment (PMID 32066735)
- THY1 (Thy-1 cell surface antigen): reported as CD90; experiment (PMID 32066735)

Papers: Inhibiting WNT and NOTCH in renal cancer stem cells and the implications for human patients. Nature communications 2020 (PMID 32066735)
